transmembrane receptor protein tyrosine kinase inhibitor activity
Sus scrofa, Gene Ontology annotations

Binds to and stops, prevents or reduces the activity of a transmembrane receptor protein tyrosine kinase.

Identifier: GO:0030293
Parent terms: is a protein tyrosine kinase inhibitor activity; is a signaling receptor inhibitor activity
Aspect: molecular function
Evidence codes: IEA electronic annotation

Genes annotated directly (1):
- PTPRB (protein tyrosine phosphatase receptor type B): enables, IEA
